Organism: Mus musculus
Source: CellMarker 2.0
Tissue: Pancreas
Condition: Pancreatic Ductal Adenocarcinoma

Marker genes (1):
- Dclk1 (doublecortin-like kinase 1): experiment (PMID 31442435)

Cell type: Cancer stem cell, Pancreas, Pancreatic Ductal Adenocarcinoma
Papers: The Histone Demethylase KDM3A, Increased in Human Pancreatic Tumors, Regulates Expression of DCLK1 and Promotes Tumorigenesis in Mice. Gastroenterology 2019 (PMID 31442435)
